# sage (salivary gland-expressed bHLH)

Organism: Drosophila melanogaster
Source: TFLink, small- and large-scale evidence

Targets (15):
- ATPsynbeta (ATP synthase, beta subunit)
- CG11076 (uncharacterized protein)
- CG31999 (uncharacterized protein)
- Chs2 (Chitin synthase 2)
- CIA30 (Complex I intermediate-associated protein, 30 kDa)
- CS-2-RA
- eIF2Bbeta (eukaryotic translation initiation factor 2B subunit beta)
- MED26 (Mediator complex subunit 26)
- nop5 (nop5)
- ntc (nutcracker)
- Pur-alpha (Purine-rich binding protein-alpha)
- RpS3A (Ribosomal protein S3A)
- Ugalt (UDP-galactose transporter)
- Wdr59 (WD repeat domain 59)
- zfh2 (Zn finger homeodomain 2)
